# immunodeficiency 47

Organism: Rattus norvegicus
Source: Alliance of Genome Resources disease annotations
Evidence codes: IEA electronic annotation

A primary immunodeficiency disease characterized by liver dysfunction, recurrent bacterial infections, hypogammaglobulinemia, and defective glycosylation of serum proteins that has material basis in hemizygous mutation in the ATP6AP1 gene on chromosome Xq28.

Associated genes (1):
- Atp6ap1 (ATPase H+ transporting accessory protein 1): implicated via orthology, IEA based on ATP6AP1 (Hsa)

Identifier: DOID:0112002
Synonyms: ATP6AP1-RELATED DISORDER; CDG2S; CDG IIs; CDGIIs; congenital disorder of glycosylation, type IIs; IMD47
Parent terms: is a congenital disorder of glycosylation type II; is a X-linked recessive disease; is a primary immunodeficiency disease
